# mir130b

Organism: Homo sapiens
Source: Harmonizome dataset GeneRIF Biological Term Annotations
Set type: biological term
Association: gene-biological term associations from literature-supported statements describing functions of genes
Measurement: association by literature curation

Genes (8):
CCND1, MIR23B, TP63, DICER1, MIR130B, STAT3, MIR31, PPARG
